Organism: Rattus norvegicus
Source: Rat Genome Database Pathway Ontology annotations
Further genes annotated only to more specific terms: 537
Evidence codes: ISS sequence or structural similarity

Genes annotated directly (2):
- Cd5 (Cd5 molecule): ISS PMID:12473675
- A2m (alpha-2-macroglobulin): ISS PMID:11498265

Pathway: immune response pathway
The Immune response pathways mediate the defense of host cells against infection and injury. The first line of defense is provided by the phylogenetically older innate immune response. The later, more versatile response is provided by the pathways of adaptive immunity: the B cell mediated humoral and the T cell mediated cellular or cell-mediated responses.
Identifier: PW:0000023
Parent terms: is a regulatory pathway
Child terms with annotated genes: innate immune response pathway (296); adaptive immune response pathway (360)
